Organism: Danio rerio
Source: Alliance of Genome Resources disease annotations
Evidence codes: IEA electronic annotation

Associated genes (1):
- wnt1 (wingless-type MMTV integration site family, member 1): implicated via orthology, IEA based on WNT1 (Hsa)

Disease: osteogenesis imperfecta type 15
An osteogenesis imperfecta that has material basis in mutation in the WNT1 gene on chromosome 12q13.
Identifier: DOID:0110347
Synonyms: OI15; OI, type XV; osteogenesis imperfecta type XV
Parent terms: is a autosomal recessive disease; is a osteogenesis imperfecta
